GOBP_CELLULAR_PROCESS_INVOLVED_IN_REPRODUCTION_IN_MULTICELLULAR_ORGANISM
Homo sapiens, MSigDB 2026.2.Hs, GO biological process

cellular process involved in reproduction in multicellular organism

Exact source: GO:0022412

Members (330):
ZMYND12, GABRB3, CHD5, PRM1, CYLC1, SELENOF, CCDC62, CFTR, EREG, BBS2, SOX30, SUN5, NME5, TDRD6, IQCN, CATSPERH, CCDC159, TCP11X2, WEE2, ZAR1L, BBS4, CATSPERT, NPM2, IZUMO1, EIF4G3,
MARF1, DNAH7, DNALI1, TUT7, H1-7, PCSK4, RAB24, CCDC38, CTCFL, VPS13B, FAM170A, RNF2, NSUN7, H2BC1, SEMG1, NANOS2, ROPN1, ARMC3, SEC23IP, GALNTL5, EDN1, FER, SEMG2, DYNLL1, TPGS1,
CATSPER4, SERPINA5, WASHC5, DNAH1, RIMBP3C, DDX25, DDX4, SPAM1, MEI4, DEFB1, EFCAB9, SRPK1, SPEF2, RXFP2, DHH, VPS54, CFAP157, SPEM1, CATSPER1, SPESP1, CFAP206, TDRD1, ANGPT2, TDRKH, PAEP,
DNHD1, CD9, TTC21A, EQTN, KAT5, TBC1D21, PLD6, NECTIN2, SPACA6, SPATA46, CATSPERE, TSSK6, YBX2, AGFG1, ZMYND15, DRC9, DNAH12, TTC12, KAT8, BBOF1, SBF1, ARMC12, BMPR1B, KDM1B, PLN,
BSPH1, SIRT2, RARA, RIMBP3, STAU2, DIRAS3, CCDC136, LSM14B, GARIN1A, FNDC3A, PAFAH1B1, CFAP69, DDX6, ZP3, TCP11, TSSK2, IHO1, CCER1, SPAG17, TUBB8, WDR54, STAU1, CRISP1, PRMT7, CCDC178,
SUFU, FNDC8, OOSP2, SOHLH2, CATSPERZ, CFAP43, IZUMO3, TNFAIP6, GDF9, DZIP1, NANOS3, CTCF, MEIOSIN, ABHD2, TUT4, TCP11X1, TTLL1, ADAM7, CHN2, PSME4, FSIP2, SOHLH1, CATSPER2, GK2, TSSK3,
PTCH1, DCAF13, HSPA2, SPEM3, LYZL4, PDE3A, RIMBP3B, MEIG1, GMCL1, DPY19L2P2, RHBDD1, PDCL2, MYCBPAP, DAZL, ROPN1B, SEPTIN4, DNAH3, PRM2, EDNRA, MOS, SLC9A8, CFAP47, STK33, CELF1, GLIPR1L1,
FMN2, MEIOC, NOX5, ZPBP, LYZL6, MKKS, CCNB1, TRIP13, GMCL2, VDAC3, CFAP53, RSPH6A, IFT81, NPR2, TDRD5, ZNF830, SLC26A6, C14orf39, CFAP44, CIB1, CCIN, PRKACA, TNP1, NPPC, ACTL7A,
CCR6, DCST2, TNP2, FXR1, ADAM2, CEP128, FIGLA, PIWIL2, SMARCA2, MOV10L1, RFX2, TMPRSS12, YIF1B, ACTL9, SPANXB1, SEPTIN12, ZAR1, CFAP20, CFAP58, IL12B, DPY19L2, FAM9B, PFN4, MNS1, FREY1,
ZDBF2, INHBA, DCST1, DEAF1, CATSPERQ, NPHP1, KNL1, CATSPERG, IGF2, JAM2, CFAP65, KMT2D, SYCP3, AXDND1, CCDC42, FAM9C, CATSPERD, ADAD2, YTHDF2, SEPTIN14, FAM9A, ADGB, RSPH1, SPACDR, ZGLP1,
ZFP57, PYGO1, RNF8, LRRC46, SPATA16, GLI1, METTL3, REC114, CABYR, SLC26A3, CCDC146, SOFU1, BRDT, BNC1, YTHDC2, IZUMO1R, DRC7, MAST2, RBM46, SPINK2, CEP131, ROPN1L, MECP2, DSP, PTN,
IGF1, HORMAD1, CATSPER3, NANOS1, PABPC1L, ZPBP2, STRA8, FOXL2, ELSPBP1, DNMT3L, IQCF1, SPACA3, ACRBP, SPACA1, CCDC63, TDRD12, TDRD7, TTLL5, ANG, ARMC2, WT1, SPACA5B, TUBA8, TMEM95, DND1,
CDYL, MDK, AGFG2, TMEM119, CELF4, SPACA5, ADCY10, PABPC4L, PIWIL1, CATSPERB, FER1L5, EPC1, CFAP54, TUBG1, RETN, CCDC181, TSSK1B, AMH, H1-9P, ADGRG2, CFAP61, CEP57, ING2, SPPL2C, FIMP1,
CFAP97D1, TSSK4, KLC3, GARIN1B, OSBP2
